# trimethylamine receptor activity

Organism: Rattus norvegicus
Source: Gene Ontology annotations
Aspect: molecular function
Evidence codes: IEA electronic annotation; ISO sequence orthology

Combining with the biogenic amine trimethylamine to initiate a change in cell activity.

Genes annotated directly (1):
- Taar5 (trace amine-associated receptor 5): enables, IEA; ISO

Identifier: GO:1990081
Parent terms: is a trace-amine receptor activity
